# tic complex

Organism: Homo sapiens
Source: Harmonizome dataset COMPARTMENTS Text-mining Protein Localization Evidence Scores
Set type: cellular component
Association: protein-cellular component associations from automated text-mining of biomedical literature
Measurement: association by text-mining

The translocon of the inner envelope of chloroplasts, which facilitates the import of proteins across the chloroplast inner membrane. (Gene Ontology, GO_0031897)

Genes (10):
- NOC2L (NOC2 like nucleolar associated transcriptional repressor)
- GZMK (granzyme K)
- TNNT2 (troponin T2, cardiac type)
- CHCHD4 (coiled-coil-helix-coiled-coil-helix domain containing 4)
- TNNI3 (troponin I3, cardiac type)
- GFER (growth factor, augmenter of liver regeneration)
- DECR1 (2,4-dienoyl-CoA reductase 1)
- CALM3 (calmodulin 3)
- CALM2 (calmodulin 2)
- CALM1 (calmodulin 1)
